InterPro Predicted Protein Domain Annotations
Organism: Homo sapiens
Source: Harmonizome
Protein domains predicted for gene products based on sequence similarity to known domain signatures

THAP domain-containing protein 3: THAP3
Adenomatous polyposis coli (APC) family: APC, APC2
Cytochrome c oxidase subunit IV: COX4I1, COX4I2
Translation initiation factor 1A (eIF-1A), conserved site: EIF1AX, EIF1AY
Glycosyl transferase, family 4: DPAGT1
Thymidine kinase: TK1
GPCR, family 2, latrophilin: ADGRL1, ADGRL2, ADGRL3
Helicase, superfamily 1/2, ATP-binding domain, DinG/Rad3-type: BRIP1, DDX11, ERCC2, RTEL1
5'-AMP-activated protein kinase catalytic subunit alpha-2: PRKAA2
Serine/threonine-protein kinase 40: STK40
Tetracycline resistance protein, TetA/multidrug resistance protein MdtG: SLC71A1, SLC71A2, SLC67A2, SLC67A1, SLC46A2
Telomere repeat-binding factor, dimerisation domain: TERF1, TERF2
Acid ceramidase, N-terminal: ASAH1, NAAA
FAM184 family: FAM184A, FAM184B
FCH domain only protein 1: FCHO1
Thiamine triphosphatase: THTPA
Carbohydrate-binding/sugar hydrolysis domain: FBXO10, FBXO11, SHCBP1L
Zinc ribbon, NADH pyrophosphatase: NUDT12, NUDT13
Helicase/UvrB domain: DHX58, ERCC3, IFIH1
AT-rich interactive domain-containing protein 5B: ARID5B
Mediator complex, subunit Med18, metazoa/fungi: MED18
TSP type-3 repeat: COMP, THBS1, THBS2, THBS3, THBS4
Gap junction alpha-3 protein (Cx46): GJA3
PDZK1-interacting protein 1 family: PDZK1IP1
Cytochrome c oxidase copper chaperone: COX17
Dynein family light intermediate chain: DYNC1LI1, DYNC1LI2, DYNC2LI1
PDZ-binding protein, CRIPT: CRIPT
POU, class 2, associating factor 1: POU2AF1
Glycoside hydrolase, family 35, conserved site: GLB1, GLB1L2
KiSS-1 peptide receptor: KISS1R
